Organism: Macaca mulatta
Source: Gene Ontology annotations
Aspect: molecular function
Evidence codes: IBA biological aspect of ancestor; IEA electronic annotation

Genes annotated directly (3):
- RYR2 (ryanodine receptor 2): enables, IBA; IEA
- RYR3 (ryanodine receptor 3): enables, IBA; IEA
- RYR1 (ryanodine receptor 1): enables, IBA; IEA

GO term: ryanodine-sensitive calcium-release channel activity
Enables transmembrane transfer of calcium ions from an intracellular store to the cytosol on induction by increased calcium concentration and is sensitive to the plant alkaloid ryanodine.
Identifier: GO:0005219
Parent terms: is a calcium-induced calcium release activity
